microRNA set: posttranscriptional regulation of gene expression
Species: Homo sapiens
Database: miEAA, miRPathDB GO Biological process mature

microRNAs (111):
hsa-let-7a-5p, hsa-let-7b-5p, hsa-let-7e-5p, hsa-miR-100-5p, hsa-miR-106a-5p, hsa-miR-106b-5p, hsa-miR-107, hsa-miR-1180-3p, hsa-miR-1207-5p, hsa-miR-1229-3p, hsa-miR-1255a, hsa-miR-1255b-5p, hsa-miR-125a-5p, hsa-miR-125b-5p, hsa-miR-128-3p, hsa-miR-1296-5p, hsa-miR-130a-3p, hsa-miR-130b-3p, hsa-miR-138-5p, hsa-miR-145-5p, hsa-miR-148a-3p, hsa-miR-149-5p, hsa-miR-155-5p, hsa-miR-15a-5p, hsa-miR-15b-5p,
hsa-miR-16-5p, hsa-miR-17-3p, hsa-miR-17-5p, hsa-miR-182-5p, hsa-miR-185-5p, hsa-miR-186-5p, hsa-miR-18a-3p, hsa-miR-18a-5p, hsa-miR-193b-3p, hsa-miR-195-5p, hsa-miR-196a-5p, hsa-miR-196b-5p, hsa-miR-19a-3p, hsa-miR-19b-3p, hsa-miR-200a-3p, hsa-miR-203a-3p, hsa-miR-206, hsa-miR-208a-3p, hsa-miR-208b-3p, hsa-miR-20a-5p, hsa-miR-20b-5p, hsa-miR-21-5p, hsa-miR-218-5p, hsa-miR-221-3p, hsa-miR-222-3p,
hsa-miR-223-3p, hsa-miR-224-5p, hsa-miR-23a-3p, hsa-miR-23b-3p, hsa-miR-24-3p, hsa-miR-25-3p, hsa-miR-26a-5p, hsa-miR-27a-3p, hsa-miR-27b-3p, hsa-miR-29a-3p, hsa-miR-301a-3p, hsa-miR-301b-3p, hsa-miR-30a-5p, hsa-miR-30c-5p, hsa-miR-3161, hsa-miR-320c, hsa-miR-324-3p, hsa-miR-324-5p, hsa-miR-331-3p, hsa-miR-34a-5p, hsa-miR-34c-3p, hsa-miR-3666, hsa-miR-3678-5p, hsa-miR-378a-3p, hsa-miR-410-3p,
hsa-miR-421, hsa-miR-423-3p, hsa-miR-4278, hsa-miR-4295, hsa-miR-4464, hsa-miR-451a, hsa-miR-454-3p, hsa-miR-4748, hsa-miR-4769-3p, hsa-miR-484, hsa-miR-486-3p, hsa-miR-494-3p, hsa-miR-497-5p, hsa-miR-505-3p, hsa-miR-505-5p, hsa-miR-518c-3p, hsa-miR-548e-5p, hsa-miR-590-5p, hsa-miR-6076, hsa-miR-615-3p, hsa-miR-625-3p, hsa-miR-652-3p, hsa-miR-6782-3p, hsa-miR-6797-3p, hsa-miR-6885-5p,
hsa-miR-744-5p, hsa-miR-8062, hsa-miR-877-3p, hsa-miR-877-5p, hsa-miR-92a-3p, hsa-miR-92b-3p, hsa-miR-93-3p, hsa-miR-93-5p, hsa-miR-944, hsa-miR-96-5p, hsa-miR-99a-5p
